developmental and speech delay due to SOX5 deficiency
Homo sapiens, GenCC gene-disease validity submissions

Identifier: MONDO:0017782

Genes (1):
- SOX5 (SRY-box transcription factor 5): supportive (autosomal dominant, Orphanet) PMID:22290657
